# tRNA 5'-leader removal

Organism: Xenopus tropicalis
Source: Gene Ontology annotations
Aspect: biological process
Evidence codes: IBA biological aspect of ancestor; IEA electronic annotation

Generation of the mature 5'-end of the tRNA, usually via an endonucleolytic cleavage by RNase P.

Genes annotated directly (6):
- prorp (protein only RNase P catalytic subunit): involved in, IBA
- rpp14 (ribonuclease P/MRP 14kDa subunit): acts upstream of or within, IEA | involved in, IBA
- rpp25 (ribonuclease P and MRP subunit p25): involved in, IBA
- rpp25l (ribonuclease P/MRP 25kDa subunit-like): involved in, IBA
- rpp38 (ribonuclease P/MRP 38kDa subunit): acts upstream of or within, IEA | involved in, IBA
- rpp40 (ribonuclease P/MRP 40kDa subunit): acts upstream of or within, IEA | involved in, IBA

Genes annotated directly: acts upstream of or within, IEA (4):
- pop5 (POP5 homolog, ribonuclease P/MRP subunit)
- pop7 (POP7 homolog, ribonuclease P/MRP subunit)
- pop4 (POP4 homolog, ribonuclease P/MRP subunit)
- pop1 (POP1 homolog, ribonuclease P/MRP subunit)

Identifier: GO:0001682
Synonyms: tRNA 5' leader removal
Parent terms: is a tRNA 5'-end processing
